Organism: Mus musculus
Source: MSigDB 2026.2.Mm, Mammalian Phenotype Ontology

Members (125):
- Pomgnt2 (protein O-linked mannose beta 1,4-N-acetylglucosaminyltransferase 2)
- Bcl11b (B cell leukemia/lymphoma 11B)
- Shox2 (SHOX homeobox 2)
- Runx2 (runt related transcription factor 2)
- Sox11 (SRY (sex determining region Y)-box 11)
- Gga2 (golgi associated, gamma adaptin ear containing, ARF binding protein 2)
- Hmga2 (high mobility group AT-hook 2)
- Atg3 (autophagy related 3)
- Krt16 (keratin 16)
- Sec23b (SEC23 homolog B, COPII coat complex component)
- Azin1 (antizyme inhibitor 1)
- Frem2 (Fras1 related extracellular matrix protein 2)
- Pex7 (peroxisomal biogenesis factor 7)
- Tcf7l2 (transcription factor 7 like 2, T cell specific, HMG box)
- Nedd4 (neural precursor cell expressed, developmentally down-regulated 4)
- Ncoa6 (nuclear receptor coactivator 6)
- Igf1r (insulin-like growth factor I receptor)
- Errfi1 (ERBB receptor feedback inhibitor 1)
- Oga (O-GlcNAcase)
- Eif4e2 (eukaryotic translation initiation factor 4E member 2)
- Rraga (Ras-related GTP binding A)
- Tex19.1 (testis expressed gene 19.1)
- Clp1 (CLP1, cleavage and polyadenylation factor I subunit)
- Lepr (leptin receptor)
- Chst14 (carbohydrate sulfotransferase 14)
- Elovl1 (ELOVL fatty acid elongase 1)
- Cdo1 (cysteine dioxygenase 1, cytosolic)
- Myc (Myc proto-oncogene, bHLH transcription factor)
- Foxi3 (forkhead box I3)
- Ten1 (TEN1 telomerase capping complex subunit)
- Ryr1 (ryanodine receptor 1, skeletal muscle)
- Olfm1 (olfactomedin 1)
- Pkp1 (plakophilin 1)
- Cebpa (CCAAT/enhancer binding protein alpha)
- Abhd5 (abhydrolase domain containing 5)
- Cybb (cytochrome b-245, beta polypeptide)
- Dnajb9 (DnaJ heat shock protein family (Hsp40) member B9)
- Fbxo38 (F-box protein 38)
- Hnrnpd (heterogeneous nuclear ribonucleoprotein D)
- Hipk2 (homeodomain interacting protein kinase 2)
- Rps19 (ribosomal protein S19)
- Chmp1a (charged multivesicular body protein 1A)
- Nek7 (NIMA (never in mitosis gene a)-related expressed kinase 7)
- Slc52a3 (solute carrier protein family 52, member 3)
- Rgcc (regulator of cell cycle)
- Nipal4 (NIPA-like domain containing 4)
- Hp1bp3 (heterochromatin protein 1, binding protein 3)
- Glis3 (GLIS family zinc finger 3)
- Kdm6a (lysine (K)-specific demethylase 6A)
- Usp29 (ubiquitin specific peptidase 29)
- Igf1 (insulin-like growth factor 1)
- Aldh4a1 (aldehyde dehydrogenase 4 family, member A1)
- Dnajc6 (DnaJ heat shock protein family (Hsp40) member C6)
- Sepsecs (Sep (O-phosphoserine) tRNA:Sec (selenocysteine) tRNA synthase)
- Sc5d (sterol-C5-desaturase)
- Pptc7 (PTC7 protein phosphatase homolog)
- Dgat2 (diacylglycerol O-acyltransferase 2)
- Bmp7 (bone morphogenetic protein 7)
- Tsn (translin)
- Slc10a7 (solute carrier family 10 (sodium/bile acid cotransporter family), member 7)
- Mapk6 (mitogen-activated protein kinase 6)
- Brca2 (breast cancer 2, early onset)
- Adrm1 (adhesion regulating molecule 1 26S proteasome ubiquitin receptor)
- Wdr48 (WD repeat domain 48)
- Pappa2 (pappalysin 2)
- Erbb3 (erb-b2 receptor tyrosine kinase 3)
- Igf2r (insulin-like growth factor 2 receptor)
- Plagl1 (pleiomorphic adenoma gene-like 1)
- Zfp750 (zinc finger protein 750)
- Pds5a (PDS5 cohesin associated factor A)
- Ank1 (ankyrin 1, erythroid)
- Snrpn (small nuclear ribonucleoprotein N)
- Prmt7 (protein arginine N-methyltransferase 7)
- Cyp7a1 (cytochrome P450, family 7, subfamily a, polypeptide 1)
- Ghr (growth hormone receptor)
- Vamp5 (vesicle-associated membrane protein 5)
- Hsd17b2 (hydroxysteroid (17-beta) dehydrogenase 2)
- Bub1 (BUB1, mitotic checkpoint serine/threonine kinase)
- Utf1 (undifferentiated embryonic cell transcription factor 1)
- Alkbh1 (alkB homolog 1, histone H2A dioxygenase)
- Irs1 (insulin receptor substrate 1)
- Kif1a (kinesin family member 1A)
- Aifm1 (apoptosis-inducing factor, mitochondrion-associated 1)
- Elp1 (elongator complex protein 1)
- Polb (polymerase (DNA directed), beta)
- Pnpla1 (patatin-like phospholipase domain containing 1)
- Gba1 (glucosylceramidase beta 1)
- Gga1 (golgi associated, gamma adaptin ear containing, ARF binding protein 1)
- Abca12 (ATP-binding cassette, sub-family A member 12)
- Ilf3 (interleukin enhancer binding factor 3)
- Xirp2 (xin actin-binding repeat containing 2)
- Grid2 (glutamate receptor, ionotropic, delta 2)
- Gdf5 (growth differentiation factor 5)
- Apex2 (apurinic/apyrimidinic endonuclease 2)
- Sprn (shadow of prion protein)
- Dgkd (diacylglycerol kinase, delta)
- Nrdc (nardilysin convertase)
- Igf2 (insulin-like growth factor 2)
- Tnni2 (troponin I, skeletal, fast 2)
- Slc34a1 (solute carrier family 34 (sodium phosphate), member 1)
- Adra2b (adrenergic receptor, alpha 2b)
- Gga3 (golgi associated, gamma adaptin ear containing, ARF binding protein 3)
- Pygo2 (pygopus 2)
- Hells (helicase, lymphoid specific)
- Usf2 (upstream transcription factor 2)
- Intu (inturned planar cell polarity protein)
- Mycbp2 (MYC binding protein 2, E3 ubiquitin protein ligase)
- Esrrg (estrogen-related receptor gamma)
- Igfbp4 (insulin-like growth factor binding protein 4)
- Gnasas1 (GNAS antisense RNA 1)
- Ptp4a2 (protein tyrosine phosphatase 4a2)
- Dnm2 (dynamin 2)
- Gnas (GNAS complex locus)
- Cited1 (Cbp/p300-interacting transactivator with Glu/Asp-rich carboxy-terminal domain 1)
- Esr1 (estrogen receptor 1 (alpha))
- Grin2d (glutamate receptor, ionotropic, NMDA2D (epsilon 4))
- Dnmt3b (DNA methyltransferase 3B)
- Igf2bp1 (insulin-like growth factor 2 mRNA binding protein 1)
- Lin28a (lin-28 homolog A)
- Dusp16 (dual specificity phosphatase 16)
- Hnrnpu (heterogeneous nuclear ribonucleoprotein U)
- Dhcr7 (7-dehydrocholesterol reductase)
- Pgf (placental growth factor)
- Zswim8 (zinc finger SWIM-type containing 8)
- Pkdcc (protein kinase domain containing, cytoplasmic)

Gene set: MP_ABNORMAL_BIRTH_WEIGHT
anomaly in average weight at birth compared to controls
Exact source: MP:0009672
